DTNB (Homo sapiens): relations recorded in curated interaction databases

DTNB interacts with ABCA1 (IntAct) [PMID 16192269]; ABI1 (IntAct/BioGRID) [PMID 32296183]; ABI2 (IntAct/BioGRID) [PMID 21516116, 25416956, 29892012, 31515488, 32296183]; ABI3 (IntAct/BioGRID) [PMID 25416956]; ADRA1D (IntAct) [PMID 26617989]; AJUBA (BioGRID) [PMID 33961781]; AMOTL2 (IntAct/BioGRID) [PMID 32296183]; BEGAIN (IntAct/BioGRID/HPRD) [PMID 16189514, 32296183]; CARM1 (BioGRID) [PMID 24981860]; CASK (IntAct/BioGRID) [PMID 25852190, 32707033]; CBY2 (IntAct/BioGRID) [PMID 32296183]; CCDC136 (BioGRID) [PMID 32296183]; CCDC196 (IntAct/BioGRID) [PMID 32296183]; CCDC85B (IntAct/BioGRID/HPRD) [PMID 16189514]; CCDC88B (IntAct/BioGRID) [PMID 32296183]; CCHCR1 (IntAct/BioGRID) [PMID 30886144, 32296183]; CEP128 (IntAct/BioGRID) [PMID 26638075]; CEP55 (IntAct/BioGRID) [PMID 25416956, 32296183]; CEP63 (IntAct/BioGRID) [PMID 21516116, 25416956, 31515488, 32296183]; CFAP184 (BioGRID) [PMID 33961781]; COG6 (IntAct/BioGRID) [PMID 28514442, 32296183, 33961781]; CPNE5 (IntAct/BioGRID) [PMID 28514442, 33961781]; CTBP2 (IntAct/BioGRID) [PMID 32296183]; CTNNAL1 (IntAct) [PMID 21115837]; DAG1 (IntAct) [PMID 30914516].
DTNB interacts with DEUP1 (IntAct/BioGRID) [PMID 32296183]; DMD (IntAct/BioGRID/HPRD) [PMID 9395493, 9419360, 10545507, 16448387, 25416956, 28514442 and 3 more]; DTNA (BioGRID/HPRD) [PMID 9419360, 14623885, 24981860]; DTNBP1 (IntAct/BioGRID/HPRD) [PMID 11316798, 16448387, 25416956]; FAM167A (IntAct/BioGRID) [PMID 32296183]; FGFR4 (IntAct/BioGRID) [PMID 35384245]; FLOT1 (BioGRID) [PMID 34079125]; FSD2 (IntAct/BioGRID) [PMID 32296183]; FYCO1 (BioGRID) [PMID 33961781]; GAPDH (BioGRID) [PMID 26344197]; GGA1 (IntAct/BioGRID) [PMID 25416956, 32296183]; GOLGA4 (BioGRID) [PMID 33961781]; HMG20A (IntAct/BioGRID/HPRD) [PMID 16189514, 20530487, 25416956, 32296183]; HNRNPL (BioGRID) [PMID 28611215]; HRAS (BioGRID) [PMID 30639242]; IFT74 (BioGRID) [PMID 33961781]; INSYN1 (IntAct/BioGRID) [PMID 32296183, 33961781]; KCNA4 (BioGRID) [PMID 33961781]; KCNJ2 (IntAct) [PMID 32541000]; KIF5A (BioGRID/HPRD) [PMID 14600269]; KIF5B (BioGRID) [PMID 14600269]; KRT15 (IntAct/BioGRID) [PMID 32296183]; KRT27 (IntAct/BioGRID) [PMID 32296183]; KRT31 (IntAct/BioGRID) [PMID 25416956, 32296183]; KRT33B (IntAct/BioGRID) [PMID 32296183].
DTNB interacts with KRT35 (IntAct/BioGRID) [PMID 32296183]; KRT38 (IntAct/BioGRID) [PMID 32296183]; KRT40 (IntAct/BioGRID) [PMID 25416956]; LIN7B (BioGRID) [PMID 33961781]; LURAP1 (IntAct/BioGRID) [PMID 32296183]; MAGEE1 (HPRD) [PMID 14623885]; MARK1 (BioGRID) [PMID 36736316]; MARK2 (BioGRID) [PMID 36736316]; MARK3 (BioGRID) [PMID 36736316]; MB21D2 (IntAct/BioGRID) [PMID 32296183]; MLC1 (BioGRID) [PMID 19931615]; MTUS2 (IntAct/BioGRID) [PMID 25416956, 32296183]; NDEL1 (IntAct/BioGRID) [PMID 25416956]; NOS1 (BioGRID) [PMID 33961781]; NUP62 (IntAct/BioGRID/HPRD) [PMID 16189514, 25416956, 31515488, 32296183]; OLFM2 (IntAct/BioGRID) [PMID 28514442]; PICK1 (IntAct/BioGRID) [PMID 32296183]; PLEKHA2 (BioGRID) [PMID 33961781]; PMF1 (BioGRID) [PMID 33961781]; PNMA2 (BioGRID) [PMID 33961781]; POU6F2 (IntAct/BioGRID) [PMID 32296183]; PPFIA1 (IntAct/BioGRID) [PMID 25416956, 29892012, 31515488, 33961781]; PPFIBP2 (IntAct/BioGRID/HPRD) [PMID 16189514]; PPP1R13B (IntAct/BioGRID) [PMID 32296183]; PRKAR1B (IntAct/BioGRID) [PMID 32296183].
DTNB interacts with PRTFDC1 (IntAct/BioGRID/HPRD) [PMID 16189514]; RHPN1 (IntAct/BioGRID) [PMID 28514442, 33961781]; SCGN (BioGRID) [PMID 33961781]; SGF29 (IntAct/BioGRID) [PMID 26186194, 28514442, 33961781]; SKA1 (IntAct) [PMID 31515488]; SNTA1 (BioGRID/HPRD) [PMID 10747910, 14623885, 33961781]; SNTB1 (BioGRID) [PMID 24981860, 33961781]; SNTB2 (BioGRID) [PMID 24981860, 33961781]; SNTG1 (BioGRID/HPRD) [PMID 10747910, 33961781]; SNTG2 (IntAct/BioGRID/HPRD) [PMID 10747910, 25416956, 28514442, 32296183, 33961781]; SPRY1 (HPRD) [PMID 16189514]; SPZ1 (IntAct/BioGRID) [PMID 25416956, 31515488, 32296183]; SSBP3 (IntAct/BioGRID) [PMID 32296183]; TAGAP (BioGRID) [PMID 33961781]; TFIP11 (IntAct/BioGRID) [PMID 32296183]; TNS1 (IntAct/BioGRID) [PMID 27880917]; TNS2 (IntAct/BioGRID) [PMID 27432908, 28330616, 28675297]; TNS3 (IntAct/BioGRID) [PMID 27880917]; TRAF2 (IntAct/BioGRID/HPRD) [PMID 16189514, 25416956, 31515488, 32296183]; TRIM27 (IntAct/BioGRID) [PMID 32296183]; TRIM37 (IntAct/BioGRID) [PMID 32296183]; TRIM54 (IntAct/BioGRID) [PMID 32296183]; TSACC (IntAct/BioGRID) [PMID 16189514]; TXLNA (IntAct/BioGRID) [PMID 25416956, 31515488, 32296183]; TXLNB (IntAct) [PMID 30886144].
DTNB interacts with USHBP1 (IntAct/BioGRID) [PMID 25416956, 32296183]; UTRN (IntAct/BioGRID/HPRD) [PMID 10545507, 24981860, 33961781]; VCP (IntAct/BioGRID) [PMID 25416956, 31515488, 32296183]; VPS52 (IntAct/BioGRID) [PMID 32296183]; ZBTB9 (IntAct/BioGRID) [PMID 25416956, 31515488]; ZGPAT (IntAct/BioGRID) [PMID 24981860]; ZMYM1 (IntAct) [PMID 25852190]; ZRANB1 (IntAct/BioGRID) [PMID 32296183]; ZUP1 (BioGRID) [PMID 29576527].
DTNB is in a complex with DAG1 (IntAct) [PMID 14681455, 19899002, 29068540]; DMD (IntAct) [PMID 14681455, 19899002, 29068540]; SGCA (IntAct) [PMID 14681455, 19899002, 29068540]; SGCB (IntAct) [PMID 14681455, 19899002, 29068540]; SGCD (IntAct) [PMID 14681455, 19899002, 29068540]; SGCE (IntAct) [PMID 14681455, 19899002, 29068540]; SGCG (IntAct) [PMID 14681455, 19899002, 29068540]; SGCZ (IntAct) [PMID 14681455, 19899002, 29068540]; SNTA1 (IntAct) [PMID 14681455, 19899002, 29068540]; SNTB1 (IntAct) [PMID 14681455, 19899002, 29068540]; SNTG1 (IntAct) [PMID 14681455, 19899002, 29068540]; SSPN (IntAct) [PMID 14681455, 19899002, 29068540].